abnormal molecular function
Xenopus laevis, Xenbase phenotype annotations

Abnormal molecular_function.

Identifier: XPO:0131691

Genes whose perturbation gives this phenotype (2):
- dse.L (dermatan sulfate epimerase L homeolog): morpholino injection PMID:27101845
- dse.S (dermatan sulfate epimerase S homeolog): morpholino injection PMID:27101845
